# phosphopantetheine binding

Organism: Nakaseomyces glabratus CBS 138
Source: Gene Ontology annotations
Aspect: molecular function
Evidence codes: IEA electronic annotation

Binding to phosphopantetheine, the vitamin pantetheine 4'-(dihydrogen phosphate).

Genes annotated directly (1):
- CAGL0K07788g: enables, IEA

Identifier: GO:0031177
Parent terms: is a vitamin binding; is a anion binding; is a modified amino acid binding; is a sulfur compound binding
